erythrocyte - Spleen
Homo sapiens, Enrichr library HuBMAP ASCTplusB augmented 2022

Set type: marker genes of a cell type
Resource: https://hubmapconsortium.github.io/ccf-asct-reporter/

Genes (101):
RAB3C, GYPB, TJP1, CCDC68, GABRA2, ITGB3, ZNF860, GRIA1, RP11-673E1.3, PRKD1, MGAT3, CYGB, CHL1, PCDHGA12, CNR1, KCNH8, CLEC17A, PRDM5, CA1, ABCB4, LSAMP, FAR2P2, CLMP, POF1B, SOX6,
KLHL29, LGR4, CR2, ESAM, PDCL3P5, COL19A1, PTPN20, ALKAL2, SOX2, GATM, AMER2, STPG2, SLC35F4, HTR3A, SYTL4, CACNA1G, RP11-452D2.2, FAM177B, SLC5A9, GNAZ, PRICKLE1, FCRL5, DNAH12, GYPA, CHRNA1,
KLHL14, ZFP2, GOLGA2P11, SSPN, CD24, SLC5A12, FCRLA, CNTNAP5, SMCO3, PKHD1L1, ERLN, SOX5, RIPOR3, MTARC2, DCHS2, TLCD4, NCAM2, TNFRSF13B, EPB42, TGFB2, RNF180, TENM4, LCN10, STEAP1B, UGT8,
CD19, GAREM1, DRC11, CTSE, NLRP11, ESRRG, ADAMTS16, KHDRBS2, OLFML1, GALNT5, SPTA1, DENND5B, CDK14, TMEM232, BTNL9, EBF1, RGS7, TMEM163, FRMD3, SYNPO2, TLR10, SYT1, SUGCT, SLCO5A1, HEY2,
GYPE
